Transcription factor: ZNF436 (zinc finger protein 436)
Species: Homo sapiens
Database: ChEA3 tissue library, innate immunity
Content: genes co-expressed with the factor in samples of this tissue

Co-expressed genes (300):
NR2F1, SLC16A9, GABRQ, CYP26A1, HS6ST1, FAM167A, SFRP4, GBX2, NELL2, PBX1, RBP1, GFRA1, MINAR1, OPCML, MMP17, SLC1A2, NSG1, TMEM132B, IL17RD, TAFA5, LAPTM4B, RHOBTB3, NDNF, SOX21, MCC,
ARHGAP29, PLXNA2, ESPN, GLI2, ACSS3, CYP26B1, DCLK1, PIPOX, ARK2C, AKAP12, SYT10, CHN1, FAM181A, FMN2, LCA5, LRRC10B, KIAA1958, CDH4, NELL1, LIMCH1, NDFIP1, PIEZO2, LYPD1, WWTR1, NRCAM,
CNR1, GPRC5B, SRGAP3, ADGRL2, DCLK2, SORBS2, DAB2IP, KIFAP3, DKK3, GYG2, MDK, ABCA8, ALPK2, LRP1B, ITGB4, LZTS1, PPP1CB, NAV2, MSI2, NINL, ANK2, SHROOM3, SEMA6D, RARB, SLC22A23,
PLPPR1, DENND2A, TJP1, PRIMA1, MCHR1, SALL2, PODXL, PARD3, FRRS1L, PCDH8, INHBB, SMARCA1, NLGN4X, KCTD3, TUSC3, PSRC1, ZNF423, CADM2, C2orf80, PAX3, ARNT2, TENM4, MYH10, CACNG4, STK32B,
WASF3, LRATD1, TSPAN11, SORBS1, JAM2, SFRP1, EN2, DIRAS2, NPAS3, ZIC4, CELSR2, NAP1L1, PREX2, PAM, NAP1L3, CDC42BPA, CPLX2, SPRY1, ZEB1, SPATA6, HSPA12A, DHX40, GPRASP2, PPP2R2B, COL1A2,
TENM3, DZIP1, DAB1, NTRK3, CPE, EXTL3, BCHE, RNF182, ABI2, DOK6, HEPH, TSPAN18, AXIN2, MN1, TSPYL4, AP2B1, PGAP4, CDH13, TCAF1, GLI3, FBLN5, MPDZ, NAP1L4, WNK2, IRS1,
CBX1, SMOC2, PNMA8A, OLFM1, FAM184A, SPTBN1, KCNK2, NCAM2, ERBB4, FNDC5, IGDCC4, TUBB2B, POU3F3, PNMA2, PTPRU, HNRNPA3P6, PRRC2B, VANGL2, CCDC102B, FYN, AC011043.1, KBTBD11, PROM1, SEPTIN2, CHRDL1,
FBXO11, USP22, ADCYAP1R1, CNN3, SLC8A3, MATR3, RGS8, GPRASP1, PCDHB2, STOX2, SGCE, CRMP1, FAM171A1, VAT1L, COL4A5, RAB6B, HMGN1, USP47, JAM3, TSPAN6, SYT1, DYNC1LI2, ARHGEF25, SNAP25, ATAD1,
YES1, MAP1B, CECR2, TRIM37, UACA, CLIP3, CSPG5, DPYSL5, NOVA2, SDK1, CETN2, CBY1, ZNF536, NALF1, FAT3, CLSTN2, CNTN4, RFX4, MYEF2, BEX3, ARHGAP21, LRP2, ZNF532, MOXD1, AFDN,
ERC1, NFIX, MAP9, CLSTN3, MAGI1, SMARCC2, WNT3, ST6GALNAC3, NAP1L2, PCDH7, ADCYAP1, FBXL7, PJA1, BCL9, YAP1, DNALI1, B4GALNT4, TRPC4, OGA, CDH2, CHL1, MYT1L, SV2A, FEZ1, TMCC1,
KIAA1549, TP53BP1, DNER, BRINP3, MAGEF1, SYT11, RP3-403A15.5, ST8SIA1, CRB2, GRIK5, CNTNAP2, DBN1, NUCKS1, KIF5C, FZD3, PDE9A, ENOX1, PLXNB1, MAP4, KAZN, PLS3, RTL6, RP11-382A20.3, PSIP1, GPM6A,
EGFR, NOVA1, PAFAH1B1, ISLR2, SH3BGRL2, LRP6, MRFAP1L1, CFDP1, NLGN3, ZIC1, SMO, RCN2, FAT1, SGCB, DLG5, CTNND2, SOX9, EPB41L4B, ADGRB2, PCDH18, TUB, MAPK10, CLCN3, KIF5A, FRAS1
